long-chain fatty acid import across plasma membrane
Bos taurus, Gene Ontology annotations

The directed movement of a long-chain fatty acid from outside of a cell, across the plasma membrane and into the cytosol. A long-chain fatty acid has an aliphatic tail containing 13 to 22 carbons.

Identifier: GO:0015911
Synonyms: plasma membrane long-chain fatty acid transport
Parent terms: is a long-chain fatty acid import into cell; is a import across plasma membrane; is a fatty acid transmembrane transport
Aspect: biological process
Evidence codes: IEA electronic annotation

Genes annotated directly (2):
- SLC27A1 (solute carrier family 27 member 1): involved in, IEA
- SLC2A1 (solute carrier family 2 member 1): involved in, IEA
